GO term: positive regulation of sarcomere organization
Species: Danio rerio
Database: Gene Ontology annotations
Description: Any process that increases the rate, frequency or extent of myofibril assembly by organization of muscle actomyosin into sarcomeres. The sarcomere is the repeating unit of a myofibril in a muscle cell, composed of an array of overlapping thick and thin filaments between two adjacent Z discs.
Identifier: GO:0060298
Synonyms: positive regulation of sarcomere organisation
Parent terms: is a positive regulation of striated muscle cell differentiation; is a positive regulation of cytoskeleton organization; is a regulation of sarcomere organization; is a positive regulation of supramolecular fiber organization
Regulates: positively regulates sarcomere organization
Aspect: biological process
Evidence codes: IEA electronic annotation; IMP mutant phenotype

Genes annotated directly (6):
- thraa (thyroid hormone receptor alpha a): acts upstream of or within, IMP PMID:32762296
- thrab (thyroid hormone receptor alpha b): acts upstream of or within, IMP PMID:32762296
- obscna (obscurin, cytoskeletal calmodulin and titin-interacting RhoGEF a): involved in, IEA
- rbm24a (RNA binding motif protein 24a): involved in, IMP PMID:22345307
- ttn.1 (titin, tandem duplicate 1): involved in, IEA
- mylka (myosin, light chain kinase a): involved in, IEA
